Fc receptor-mediated immune complex endocytosis
Rattus norvegicus, Gene Ontology annotations

An endocytosis process mediated by the Fc receptor for the purpose of delivery of antigen-bound immunoglobulin to an intracellular compartment where the antigen can be processed and loaded onto MHC molecules. This process selectively targets antigens for presentation by MHC class II or cross-presentation by MHC class I.

Identifier: GO:0160006
Synonyms: antigen-antibody immune complex uptake via Fc receptor; Ig-complexed antigen endocytosis via Fc receptor
Parent terms: is a receptor-mediated endocytosis
Aspect: biological process
Evidence codes: IMP mutant phenotype; ISO sequence orthology; ISS sequence or structural similarity

Genes annotated directly (5):
- Fcer1g (Fc epsilon receptor Ig): involved in, IMP PMID:10438475
- Fcer2 (Fc epsilon receptor II): involved in, ISO
- Fcgr2b (Fc gamma receptor 2B): involved in, ISO
- Fcgr3a (Fc gamma receptor 3A): involved in, ISO
- Fcmr (Fc mu receptor): involved in, ISS; ISO
